# positive regulation of reproductive process (GO:2000243)

Organism: Drosophila melanogaster
Source: FlyEnrichr library GO Biological Process GeneRIF Predicted zscore
Set type: genes predicted for the term from their co-expression with genes already linked to it

Genes (66):
- ab (abrupt)
- AGO1 (Argonaute-1)
- aPKC (atypical protein kinase C)
- brat (brain tumor)
- Btk (Bruton tyrosine kinase)
- chm (chameau)
- chn (charlatan)
- Cip4 (Cdc42-interacting protein 4)
- comm (commissureless)
- Crtc (CREB-regulated transcription coactivator)
- CtBP (C-terminal Binding Protein)
- dlg1 (discs large 1)
- dlp (dally-like)
- dock (dreadlocks)
- drl (derailed)
- EcR (Ecdysone receptor)
- ed (echinoid)
- Eip75B (Ecdysone-induced protein 75B)
- elav (embryonic lethal abnormal vision)
- emc (extra macrochaetae)
- en (engrailed)
- Eph (Eph receptor tyrosine kinase)
- ewg (erect wing)
- fj (four-jointed)
- fs(1)h (female sterile (1) homeotic)
- fz (frizzled)
- fz2 (frizzled 2)
- grn (grain)
- Gug (Grunge)
- heph (hephaestus)
- hid (head involution defective)
- hth (homothorax)
- Inx2 (Innexin 2)
- jing (jing)
- Kdm4B (Lysine demethylase 4B)
- kn (knot)
- mahe (maheshvara)
- Met (Methoprene-tolerant)
- Mrtf (Myocardin-related transcription factor)
- N (Notch)
- nkd (naked cuticle)
- nmo (nemo)
- noc (no ocelli)
- Nrg (Neuroglian)
- ogre (optic ganglion reduced)
- Pc (Polycomb)
- PDZ-GEF (PDZ domain-containing guanine nucleotide exchange factor)
- PlexB (Plexin B)
- Psi (P-element somatic inhibitor)
- psq (pipsqueak)
- pum (pumilio)
- RhoGAPp190 (Rho GTPase activating protein p190)
- S (Star)
- S6kII (Ribosomal protein S6 kinase II)
- salm (spalt major)
- Sema1a (Semaphorin 1a)
- Sema2b (Semaphorin 2b)
- shg (shotgun)
- spen (split ends)
- Sxl (Sex lethal)
- tara (taranis)
- TBPH (TAR DNA-binding protein-43 homolog)
- Ten-a (Tenascin accessory)
- Toll-6 (Toll-6)
- trn (tartan)
- Wnt5 (Wnt oncogene analog 5)
